Organism: Homo sapiens
Source: Probes & Drugs

Targets (8):
- ADORA3 (adenosine A3 receptor): allosteric modulator; biochemical pActivity 7.35
- CYP1A2 (cytochrome P450 family 1 subfamily A member 2): biochemical pActivity 5.88
- CYP2C19 (cytochrome P450 family 2 subfamily C member 19): biochemical pActivity 4.08
- CYP2C9 (cytochrome P450 family 2 subfamily C member 9): biochemical pActivity 4.49
- CYP2D6 (cytochrome P450 family 2 subfamily D member 6 (gene/pseudogene)): biochemical pActivity 4.22
- CYP3A4 (cytochrome P450 family 3 subfamily A member 4): biochemical pActivity 4.21
- TMEM97 (transmembrane protein 97): biochemical pActivity 6.05
- TSPO (translocator protein): biochemical pActivity 6.91

Compound: MRS8054
